GO term: platelet activating factor receptor binding
Species: Mus musculus
Database: Gene Ontology annotations
Description: Binding to a platelet activating factor receptor.
Identifier: GO:0031859
Parent terms: is a G protein-coupled receptor binding
Aspect: molecular function
Evidence codes: ISO sequence orthology

Genes annotated directly (1):
- Arrb2 (arrestin, beta 2): enables, ISO
